# Natural Killer Cell Activation through ITAM-Containing Receptors

Organism: Homo sapiens
Source: Enrichr library Elsevier Pathway Collection
Set type: genes taking part in a curated pathway
Resource: http://www.transgene.ru/disease-pathways/

Genes (63):
- ATP2C1 (ATPase secretory pathway Ca2+ transporting 1)
- BAIAP2 (BAR/IMD domain containing adaptor protein 2)
- CASP3 (caspase 3)
- CBL (Cbl proto-oncogene)
- CD247 (CD247 molecule)
- CDC42 (cell division cycle 42)
- CSF2 (colony stimulating factor 2)
- FAS (Fas cell surface death receptor)
- FASLG (Fas ligand)
- FCER1G (Fc epsilon receptor Ig)
- FCGR3A (Fc gamma receptor IIIa)
- FCGR3B (Fc gamma receptor IIIb)
- FOS (Fos proto-oncogene, AP-1 transcription factor subunit)
- FYN (FYN proto-oncogene, Src family tyrosine kinase)
- GRB2 (growth factor receptor bound protein 2)
- HLA-A (major histocompatibility complex, class I, A)
- HLA-B (major histocompatibility complex, class I, B)
- HLA-C (major histocompatibility complex, class I, C)
- HLA-E (major histocompatibility complex, class I, E)
- IFNG (interferon gamma)
- IL2 (interleukin 2)
- ITPR1 (inositol 1,4,5-trisphosphate receptor type 1)
- JUN (Jun proto-oncogene, AP-1 transcription factor subunit)
- KIR2DS1 (killer cell immunoglobulin like receptor, two Ig domains and short cytoplasmic tail 1)
- KIR2DS2 (killer cell immunoglobulin like receptor, two Ig domains and short cytoplasmic tail 2)
- KIR2DS4 (killer cell immunoglobulin like receptor, two Ig domains and short cytoplasmic tail 4 (gene/pseudogene))
- KIR2DS5 (killer cell immunoglobulin like receptor, two Ig domains and short cytoplasmic tail 5)
- KIR3DS1 (killer cell immunoglobulin like receptor, three Ig domains and short cytoplasmic tail 1)
- KLRC2 (killer cell lectin like receptor C2)
- KLRC3 (killer cell lectin like receptor C3)
- KLRD1 (killer cell lectin like receptor D1)
- LAT (linker for activation of T cells)
- LAT2 (linker for activation of T cells family member 2)
- LCK (LCK proto-oncogene, Src family tyrosine kinase)
- LCP2 (lymphocyte cytosolic protein 2)
- MAP2K1 (mitogen-activated protein kinase kinase 1)
- MAP2K2 (mitogen-activated protein kinase kinase 2)
- MAPK1 (mitogen-activated protein kinase 1)
- MAPK3 (mitogen-activated protein kinase 3)
- NCR1 (natural cytotoxicity triggering receptor 1)
- NCR2 (natural cytotoxicity triggering receptor 2)
- NCR3 (natural cytotoxicity triggering receptor 3)
- NFATC2 (nuclear factor of activated T cells 2)
- PAK1 (p21 (RAC1) activated kinase 1)
- PDPK1 (3-phosphoinositide dependent protein kinase 1)
- PLCG1 (phospholipase C gamma 1)
- PLCG2 (phospholipase C gamma 2)
- PRF1 (perforin 1)
- PRKCQ (protein kinase C theta)
- PTK2B (protein tyrosine kinase 2 beta)
- RAC1 (Rac family small GTPase 1)
- RAF1 (Raf-1 proto-oncogene, serine/threonine kinase)
- SH3BP2 (SH3 domain binding protein 2)
- SOS1 (SOS Ras/Rac guanine nucleotide exchange factor 1)
- STIM1 (stromal interaction molecule 1)
- SYK (spleen associated tyrosine kinase)
- TNF (tumor necrosis factor)
- TYROBP (transmembrane immune signaling adaptor TYROBP)
- VAV2 (vav guanine nucleotide exchange factor 2)
- VAV3 (vav guanine nucleotide exchange factor 3)
- WASF2 (WASP family member 2)
- WASL (WASP like actin nucleation promoting factor)
- ZAP70 (zeta chain of T cell receptor associated protein kinase 70)
